# gastric cardia adenocarcinoma

Organism: Homo sapiens
Source: Alliance of Genome Resources disease annotations
Evidence codes: IAGP association of genotype and phenotype; IEP expression pattern

Associated genes (2):
- ALB (albumin): marker, IEP PMID:15585392
- XRCC1 (X-ray repair cross complementing 1): implicated, IAGP PMID:16890595

Identifier: DOID:6271
Synonyms: adenocarcinoma of cardia of stomach; adenocarcinoma of gastric cardia
Parent terms: is a gastric adenocarcinoma; is a gastric cardia carcinoma
